GPR22 IDG GPCR ARCHS4 coexpression
Homo sapiens, Enrichr library ARCHS4 IDG Coexp

Set type: genes whose expression correlates most with the named gene across public RNA-seq samples
Resource: http://amp.pharm.mssm.edu/archs4

Genes (299):
ABCA5, AC002429.5, AC004076.7, AC074141.1, AC074338.4, ACVR2A, AK3P5, ANKRD10, ANKRD40, ANP32E, ARF6, ARID2, ARL17B, ASB4, ASPA, ATG12, ATRX, BAG4, BCL10, BEND6, BMS1P16, BROX, BTF3L4, C6orf62, C8orf44,
CA5B, CACUL1, CALM2, CAMK2D, CAPZA1, CARMIL1, CBR4, CC2D2B, CCNC, CDC42BPA, CDC7, CERS5, CFAP69, CNEP1R1, CNOT9, CNTN1, CNTNAP2, COPS8, CPEB4, CREG2, CSNK1A1, CTB-2L9.1, CTC-359D24.3, CTD-2301A4.3, CTD-2554C21.2,
CTD-3105H18.18, CTSLP2, CTTN, CXADR, CYP46A1, DAAM1, DCAF16, DCLRE1C, DCUN1D1, DCUN1D4, DELEC1, DNA2, DNAJC16, DNAJC3, DPYSL2, DTL, DYNAP, DYNC1I1, EAF1, EIF4E, ELOA, ERGIC2, ERO1A, ETNK1, EVI5,
EXOSC6, EYA3, FAM117B, FAM171B, FAM76A, FCF1P5, FERRY3, FGF12, FNIP1, FOXG1, FOXL2NB, FOXN2, FRRS1L, GDAP1, GGNBP1, GLG1, GLIPR1L2, GRIA2, HARBI1, HNRNPH1, IAH1, INO80D, INSL6, INSR, INTS6,
IQCF3, KCNV1, LCLAT1, LDHAL6CP, LECT2, LHFPL5, LIN7C, LIX1, LMO3, LRRC37A14P, LRRC7, LSM12, LYSMD1, MAGI2, MAPK1IP1L, MARCHF6, MIER1, MKLN1, MMS22L, MOB1B, MORF4L1, MORF4L2, MRPS6P2, NAA15, NAA20,
NAPG, NBEA, NDUFA5, NDUFA9P1, NECAB1, NFIA, NT5DC3, NUDT3, NUP155, OCLN, OMD, OPN1SW, OR10V3P, ORC5, OTUD6A, PABPC1P11, PABPC5, PAFAH1B2, PALS2, PAN3, PAPOLG, PCBD2, PCNP, PDCD4, PDS5B,
PDXDC2P, PER2, PES1P2, PHACTR1, POGZ, PPIP5K2, PPP1CB, PPP1R9A, PPP3CA, PREPL, PRXL2C, PSMD12, PTBP2, PTEN, PTPN20, R3HCC1L, RAB18, RAB21, RAB33B, RAB3C, RANBP17, RAP2B, RBM6, RGPD5, RGS7,
RICTOR, RIMKLB, RIN2, RO60, RP1-138B7.4, RP1-217P22.2, RP11-1017G21.3, RP11-123C21.2, RP11-162G10.1, RP11-16E23.4, RP11-203I2.2, RP11-212F11.1, RP11-307A17.2, RP11-320P11.1, RP11-386I23.1, RP11-390M11.1, RP11-428G5.7, RP11-453N18.1, RP11-460G11.2, RP11-475E11.2, RP11-490K7.4, RP11-568K15.1, RP11-638L3.4, RP11-749H20.3, RP3-391O22.1,
RP4-635E18.9, RPL17P40, RPL9P32, RRP15, RUNX1T1, SAMD12, SAMD8, SAR1A, SAR1B, SBNO1, SCN2A, SCOC, SEC22B, SECISBP2, SGCE, SKIL, SKP1, SLC22A25, SLC30A7, SLC35G2, SLC39A10, SLC39A9, SLC4A10, SMAD2, SNAP91,
SNX24, SOX4, SPATA6L, SPDYA, SRGAP2C, SRPRB, SRSF10, SRSF12, SRSF3, SRSF6, SSR1, STRN3, SUGT1, SUZ12P1, SYNPR, TAF1B, TASOR, TBL1XR1, TCF7L2, THAP5, THUMPD1, TIAL1, TLK1, TLL2, TM2D3,
TMC2, TMED4, TMEM126B, TMEM209, TMEM33, TMEM41B, TMX1, TOR1AIP2, TRA2A, TRAPPC3L, TRMT61B, TSC22D2, TSPYL1, UBA6, UBE2B, UBE2W, UBE4A, UFM1, UFSP2, UGGT2, USF1P1, WDR97, WSB2, WTAP, XRRA1,
XX-CR54.1, YWHAZP4, ZBTB25, ZCCHC10, ZDHHC15, ZDHHC2, ZNF101P2, ZNF146, ZNF165, ZNF284, ZNF286A, ZNF37A, ZNF37BP, ZNF382, ZNF451, ZNF483, ZNF486, ZNF518B, ZNF662, ZNF675, ZNF684, ZNF721, ZNF883, ZNF969P
